# Dwarfism

Organism: Homo sapiens
Source: Comparative Toxicogenomics Database

Marker or mechanism genes (9):
- HAPLN1 (hyaluronan and proteoglycan link protein 1): PMID 9988279
- WNT4 (Wnt family member 4): PMID 17505543
- TG (thyroglobulin): PMID 24582622
- SIN3A (SIN3 transcription regulator family member A): PMID 27399968
- DONSON (DNA replication fork stabilization factor DONSON): PMID 28191891
- PLK4 (polo like kinase 4): PMID 25344692
- DNMT3A (DNA methyltransferase 3 alpha): PMID 30478443
- TRAIP (TRAF interacting protein): PMID 26595769
- ORC1 (origin recognition complex subunit 1): PMID 21358633

Identifier: MESH:D004392
